# regulation of neuronal signal transduction

Organism: Canis lupus familiaris
Source: Gene Ontology annotations
Aspect: biological process
Evidence codes: IEA electronic annotation

Any process that modulates the frequency, rate or extent of neuronal signal transduction.

Genes annotated directly (1):
- CLU (clusterin): involved in, IEA

Identifier: GO:1902847
Parent terms: is a regulation of signal transduction
Regulates: regulates neuronal signal transduction
